Organism: Mus musculus
Source: miEAA, GO Annotations indirect mature

microRNAs (8):
- mmu-miR-1251-5p
- mmu-miR-199a-5p
- mmu-miR-23a-3p
- mmu-miR-23b-3p
- mmu-miR-297a-5p
- mmu-miR-30e-5p
- mmu-miR-541-5p
- mmu-miR-7b-5p

microRNA set: cyclic-nucleotide phosphodiesterase activity (GO:0004112)
